intestinal atresia
Drosophila melanogaster, Alliance of Genome Resources disease annotations

Congenital obliteration of the lumen of the intestine, with the ILEUM involved in 50% of the cases and the JEJUNUM and DUODENUM following in frequency. It is the most frequent cause of INTESTINAL OBSTRUCTION in NEWBORNS. (From Stedman, 25th ed)

Identifier: DOID:10486
Synonyms: apple peel intestinal atresia; apple peel small bowel syndrome; Apple Peel Syndrome; Apple Peel Syndromes; Congenital Intestinal Atresia; Congenital Intestinal Atresias
Parent terms: is a intestinal disease; is a Digestive System Abnormalities
Child terms with annotated genes: multiple intestinal atresia (1)
Evidence codes: IEA electronic annotation

Associated genes (11):
- Arp53D (Actin-related protein 53D): implicated via orthology, IEA based on ACT1 (Sce)
- Act87E (Actin 87E): implicated via orthology, IEA based on ACT1 (Sce)
- btl (breathless): implicated via orthology, IEA based on Fgfr2 (Mmu)
- Act5C (Actin 5C): implicated via orthology, IEA based on ACT1 (Sce)
- Act42A (Actin 42A): implicated via orthology, IEA based on ACT1 (Sce)
- Act57B (Actin 57B): implicated via orthology, IEA based on ACT1 (Sce)
- Act79B (Actin 79B): implicated via orthology, IEA based on ACT1 (Sce)
- Pi4KIIIalpha (Phosphatidylinositol 4-kinase III alpha): implicated via orthology, IEA based on PI4KA (Hsa)
- htl (heartless): implicated via orthology, IEA based on Fgfr2 (Mmu)
- bnl (branchless): implicated via orthology, IEA based on Fgf10 (Mmu)
- Act88F (Actin 88F): implicated via orthology, IEA based on ACT1 (Sce)

Further genes annotated to more specific terms (1):
- Ttc7 (Tetratricopeptide repeat domain 7)
